Mesenchymal cell, Amniotic fluid
Homo sapiens, CellMarker 2.0

Cell Ontology: CL:0008019
Papers: Overexpression of Nanog in amniotic fluid-derived mesenchymal stem cells accelerates dermal papilla cell activity and promotes hair follicle regeneration. Experimental & molecular medicine 2019 (PMID 31273189)
Tissue: Amniotic fluid
Condition: normal

Marker genes (3):
- MMP1 (matrix metallopeptidase 1): experiment (PMID 31273189)
- SNAI1 (snail family transcriptional repressor 1): experiment (PMID 31273189)
- SNAI2 (snail family transcriptional repressor 2): experiment (PMID 31273189)
